GO term: ribonucleoside-diphosphate reductase activity, glutaredoxin disulfide as acceptor
Species: Canis lupus familiaris
Database: Gene Ontology annotations
Description: Catalysis of the reaction: 2'-deoxyribonucleoside diphosphate + glutaredoxin disulfide + H2O = ribonucleoside diphosphate + glutaredoxin.
Identifier: GO:0036175
Parent terms: is a ribonucleoside-diphosphate reductase activity
Aspect: molecular function
Evidence codes: IEA electronic annotation

Genes annotated directly (1):
- RRM1 (ribonucleotide reductase catalytic subunit M1): contributes to, IEA
